Granulomatosis
Homo sapiens, Human Phenotype Ontology gene annotations

A granulomatous inflammation leading to multiple granuloma formation, which is a specific type of inflammation. A granuloma is a focal compact collection of inflammatory cells, mononuclear cells predominating, usually as a result of the persistence of a non-degradable product and of active cell mediated hypersensitivity.

Identifier: HP:0002955
Parent terms: is a Abnormal macrophage morphology
Child terms with annotated genes: Lipogranulomatosis (1); Non-infectious granulomatosis (1)

Genes with this phenotype in their diseases (11):
- HLA-DPA1 (major histocompatibility complex, class II, DP alpha 1): Granulomatosis with polyangiitis (ORPHA:900, very frequent)
- HLA-DPB1 (major histocompatibility complex, class II, DP beta 1): Granulomatosis with polyangiitis (ORPHA:900, very frequent)
- NCF2 (neutrophil cytosolic factor 2): granulomatous disease, chronic, autosomal recessive, cytochrome b-positive, type 2 (OMIM:233710)
- IKBKG (inhibitor of nuclear factor kappa B kinase regulatory subunit gamma): ectodermal dysplasia and immunodeficiency 1 (OMIM:300291, 1/1)
- PTPN22 (protein tyrosine phosphatase non-receptor type 22): Granulomatosis with polyangiitis (ORPHA:900, very frequent)
- CYBB (cytochrome b-245 beta chain): granulomatous disease, chronic, X-linked (OMIM:306400)
- CYBA (cytochrome b-245 alpha chain): granulomatous disease, chronic, autosomal recessive, cytochrome b-negative (OMIM:233690)
- CTLA4 (cytotoxic T-lymphocyte associated protein 4): Granulomatosis with polyangiitis (ORPHA:900, very frequent)
- PRTN3 (proteinase 3): Granulomatosis with polyangiitis (ORPHA:900, very frequent)
- CCDC91 (coiled-coil domain containing 91): Acrokeratoelastoidosis of Costa (ORPHA:38, frequent)
- NCF1 (neutrophil cytosolic factor 1): granulomatous disease, chronic, autosomal recessive, cytochrome b-positive, type 1 (OMIM:233700)

Further genes annotated to more specific terms (2):
ASAH1, DOCK2
